# GO0031115 negative regulation of microtubule polymerization

Organism: Homo sapiens
Source: miEAA, miRWalk GO mature

microRNAs (21):
hsa-miR-1-3p, hsa-miR-101-3p, hsa-miR-10b-5p, hsa-miR-122-5p, hsa-miR-132-3p, hsa-miR-153-3p, hsa-miR-193b-3p, hsa-miR-196b-5p, hsa-miR-223-3p, hsa-miR-26b-5p, hsa-miR-30a-5p, hsa-miR-335-5p, hsa-miR-346, hsa-miR-484, hsa-miR-7-5p, hsa-miR-744-5p, hsa-miR-877-5p, hsa-miR-9-5p, hsa-miR-92a-3p, hsa-miR-93-3p, hsa-miR-98-5p
